Organism: Homo sapiens
Source: Harmonizome dataset CCLE Cell Line Gene Expression Profiles
Set type: cell line
Association: gene-cell line associations by differential expression of gene across cell lines
Measurement: gene expression by microarray

High expression (484):
ATP6V0D2, SLC7A4, TRPV4, FMN1, ZDHHC19, LOC100505592, RDH8, GAPDHS, NDE1, TYR, APOD, BCAN, KCNH1, ATP6V0C, IGSF8, KCTD5, PMEL, ARHGEF40, CAPG, AMDHD2, CIAO1, DNAJA4, RAMP1, LRGUK, CHL1-AS2,
TEKT5, NSG1, VAC14, FXYD7, SLC27A3, CD63, KCTD7, MC1R, EGR3, ARPC1B, GPR137B, MMP14, FCER1G, CYGB, LGI3, S100A1, GJB1, SEMA3B, VPS18, SCN1B, RETSAT, SFTPC, TMEM229B, SHISA4, TMEM60,
PLEKHO2, TTYH2, PGF, SHC4, FGFBP2, HSD3B2, FXYD1, IBSP, CSPG4, PMP2, AGAP3, FXYD5, C10orf90, SFRP5, TMEM163, LOC100289098, NAGLU, PLBD2, BFAR, IL17B, CDK2, TRPV2, PACSIN2, GLB1L, KRT27,
CAPS, FYCO1, DIP2C, WIPI1, MBP, RXRG, RAB7A, SEMA4C, HAGH, COMMD4, ABCD1, ASPA, S100B, LURAP1, LGI4, SNCA, CADM4, PHF23, TSPAN10, SEPTIN4, ENTHD1, CPA2, OMG, ATP6V1F, SCML4,
ZNF174, ST8SIA1, GSN, COPS8, IMMP2L, GPR161, CTNS, ASAH1, COQ7, FARP2, FAM20A, TRPM1, LOC100507477, SLC25A13, TDRD3, PAQR4, HCG4, KCP, FLJ16779, LAMA4, CPN1, ENTPD6, ANGPTL2, RAB27A, PLP1,
FIS1, MITF, CYP4V2, ATP6V1E1, PDYN, DMTN, CPQ, MICAL1, MLANA, SPACA3, DNASE2B, CD68, TSNAX, ITGA7, ITIH6, ROPN1, TRBV24-1, ORC5, IGSF3, GPRC5B, DSTYK, FLYWCH1, LIPA, TBC1D10A, ADCY2,
CREB3L2, PLXNC1, NDUFB10, DAG1, UBL3, GPR143, KCNAB1, CALU, C1QTNF3, CITED1, ZNF804B, BIRC7, APOE, PLOD3, HMG20B, OCA2, PSEN2, ANKRD28, CHL1, PLA1A, SELENON, PPY, ZNF213, CNIH3, PPP1R1A,
ISM1, VMA22, MELTF, MAD2L1BP, CYTL1, SLC35B4, QDPR, MRPS33, LONRF1, C5orf22, IGSF11, MFSD12, DAAM2, MPZ, MLST8, GAS2L1, PRAME, CSTB, OSTM1, NCK2, DCSTAMP, LOC100505498, GYG2, PDPK1, TNFSF12,
DHRS11, ITPKB, ATG101, DLD, BCAP29, ETV4, GALNT11, PDILT, HPS3, ANKRD9, LSMEM2, SMIM29, VGF, VMA12, NUBP2, ABCG5, MERTK, CYREN, GNPTAB, HYAL2, HCG22, VPS35L, SLC35B2, CMTM5, DUSP15,
ZKSCAN1, PEPD, MAD1L1, MYH10, FMO4, LYRM9, ATP6V1B2, CRTAP, SCARB2, ST6GALNAC2, SECISBP2L, FRMD5, CNP, SCUBE2, ABHD16A, XYLB, GSTO1, REM1, NR4A3, EXTL1, HADHB, RAB17, VAT1, HEXA, AGA,
VPS53, GLMP, RENBP, POM121L9P, MMP17, PHLDA3, GMPR, KIF3C, ECRG4, CHCHD6, CLDN20, FGL2, NDUFB2, SRRM2, P2RX6, HAPLN3, GPM6B, CPEB2, UBXN2A, LDB3, EDNRB, ANKRD7, TPT1-AS1, LRMDA, TSPAN3,
NFATC2, SOX10, COPS7A, NPR1, NAA60, KIAA0930, LINC00479, FBXO7, NPAS1, SLC45A2, DNAJC30, MGRN1, MRPL40, BLOC1S1, RASD2, ST7, LINGO1, GAS2L3, DNAH9, HCCAT5, LINC00615, SLC16A6, TREM2, BCL2A1, ACP5,
MTMR9LP, ARNT2, FOXD3, ANKRD39, TRBV25-1, TCN1, COL9A3, ANKS1A, TTYH3, RTN4R, PTPRZ1, ATP6V1C1, NUP50, CREBL2, MUC7, UCN2, MPV17, TGFBRAP1, CD276, SPRED1, BACE2, CAPN3, TOR1AIP1, CTSA, HSD17B1,
ZNF800, TRIM48, RHEB, NRTN, HYAL6P, THEM4, SEC22C, SEMA6D, CYLC1, MTFMT, NPVF, RELL1, PLEKHH1, CABS1, CREB5, TMEM98, SIRPA, NR4A1, TMEM120A, BRICD5, GAS7, BRI3, HSPA6, NAT16, PARN,
TANGO2, CDH19, PLXNB3, MYH7, RGS10, ITIH5, DGCR5, CTSH, ZNF689, IVNS1ABP, BIN3, PCBP4, SUMF1, SFXN3, KAZN, CBR3, CARD14, ANGPTL7, LOC648691, PKMYT1, RAB5C, RNF125, AP1S2, WDR91, CYB561D2,
KCNJ13, PSMC2, SH2B3, KCNJ10, VAMP5, RNF13, SPECC1, GNS, LOC100507194, PRELP, ABCB5, FZD9, KANK1, MREG, QPCTL, TOM1, MGAT5, OTUD7B, ST6GALNAC3, TFPT, TAFA5, ITGA9, MLIP, BEST1, SLC39A6,
ALLC, COL11A2, NMRK2, LINC02912, LRRK2, TMEM117, LYST, CMTM1, RPL10, MBLAC1, ZCCHC24, BBS5, CNTN6, SOX8, TMEM272, TP53I13, LINC00518, CCL18, ACSL3, MDH1, ZCCHC17, L1CAM, RSPO4, LOC100130548, GPR19,
APOLD1, SDC3, PYGB, CYTH3, PLEKHA4, GLRX2, TMED3, SLC35A2, BMPR2, SRBD1, TMTC2, GYPC, A2M, CRELD1, TSSK3, DHX33, LPO, TRIM63, TBC1D16, TNFRSF14, SLC35F1, SLC2A11, TUBB4A, PAEP, TBC1D7,
RPS6KA5, SUFU, HTN3, SEMA7A, DIAPH2, IDI2-AS1, RHOJ, GRIK4, TBL2, PON2, OR10A3, CLIP2, MMP8, TAMALIN, PLA2G1B, SKIC8, JAGN1, SLC1A4, CRTAC1, AGK, WDR46, RAB38, PRMT2, WFDC1, PHACTR1,
SHROOM2, DCT, LOC145845, NPC2, SPATS1, DIRAS3, NPPC, TMEM168, DLL3

Low expression (340):
SLC31A1, PLCB3, C2orf68, CELF1, TMEM41B, KDM3B, POLR3E, ZNF563, CLNS1A, RBM4, CNOT6, CNOT8, CRAMP1, TCERG1, C1QTNF9, TIGD3, CPSF7, KDM2A, FAM53C, ZFP62, FHIP1B, MAML1, ZNF143, THUMPD1, MACROH2A1,
KHDC1L, HDIP1, SGF29, SNHG1, CCDC125, RNF169, RAB40C, FAM193B, PRR14, RSPRY1, CWC27, DNAJA2, KIF2A, FOXJ3, INHA, YARS1, RBM22, RTN3, KMT2A, EIF3M, BTF3, NLN, ANKHD1, GPBP1, PPP6R3,
PAMR1, EIF1AD, UQCC3, LGALS13, REXO1, CTR9, SPTY2D1, LIN7C, CREBZF, LARS1, RRN3, OGT, SLC25A22, ZCCHC10, TTC9C, ZBTB44, CLK4, UBE2D2, PHKB, CATSPERG, BRD8, NUMA1, GATD1, PCNX3, PHYKPL,
RPS3, ARFIP2, NUDCD2, PRDM10, CDC23, FUBP1, ZFC3H1, TNRC6A, TRA2A, GRAMD2A, LYSMD3, KDM8, GSPT1, ELP4, CHORDC1, AP2A2, RNF214, OBSCN, CDK9, ZNF250, DCUN1D5, HDAC3, LARP1, RSBN1, INTS5,
MRPL11, ZNF346, ANKRD40CL, XPO6, SF1, USP24, HINFP, POLD3, GEMIN5, DDX41, FOXK1, SREK1, TNIP1, SLC38A1, KHDC4, PHKG2, CAMLG, RYR1, IK, MRPS27, SAA3P, MTREX, PSMA1, SKP1, MEN1,
TLX1, ARRDC3, NUP98, PDPR, WDR5, KIAA0087, ZRANB2, MED7, SLC35F2, FNBP4, MB21D2, USP31, NAA40, XPA, ZBTB35, RLF, NELFA, NUDCD1, PPP2CA, SAC3D1, UQCC4, UIMC1, RPS6KB2, SAFB2, MED17,
SNAPC4, AGO3, HDHD3, COPB1, TENT4B, CLINT1, NDUFS8, NACA2, CENATAC, RSRP1, SCAMP1, CSTF3, FLT3LG, RBM4B, RNF44, ZNF594, WDR74, FAU, FCHSD2, PAX9, EED, CACFD1, CLEC16A, KRTAP2-2, NFATC2IP,
DPF2, ZNF202, FAM43B, POLR3A, RELA, DGKZ, DHX29, METTL26, CKAP5, RASL11A, SLC22A3, DIAPH1, MTRFR, PRPF39, ZBED5, PTPMT1, ZNRD2, TMEM123, LTO1, LYRM1, ISOC1, WDR18, LINC01590, TUFM, C19orf44,
TRIT1, NUDT21, CAPN15, TNIP3, SLC38A9, FBXO38, TFDP3, SAMD11, HNF1B, ZNF444, ADGRF3, TOB2, EDRF1, AGO2, RSF1, CETN3, TAF5, EEF2K, TAF9, RHOT2, RPS14, SPEN, NFXL1, RACK1, NSD2,
LOC100505718, UPF1, PUM1, CXCL6, TSR3, NFRKB, TJP2, LOC644656, RUFY1, SGCG, TCF3, USP7, KLK5, DDX10, ACTL9, CSNK1A1, ZNF292, SPDL1, ACKR5, PALB2, SIAH1, REC114, PEX14, VPS13A, ANTKMT,
USP25, SLU7, P2RY13, WDR36, NUP160, OR8D2, RPL31, UPK3B, RSL1D1, NADK2, SERBP1, KMT5B, PEX16, CCR7, MAP3K4, CAPRIN1, IGFL1, NKAPD1, DVL1, FBXO46, RAD17, TENT4A, IQCN, SF3B2, TLR5,
SRP19, MAGI1, DCUN1D2, ZNF354A, DEFB1, PHRF1, PDS5A, HID1, TUBA4B, TMEM186, CNTN4, CLP1, LOC154872, PALM, FAM241A, AMY2B, PWWP2A, PSME3IP1, JRK, MYH7B, GKAP1, ANP32A-IT1, OTUB1, MCM2, SREK1IP1,
LOC729164, PRPF38A, FAM193A, ZNF80, PABPC1L2B, CCDC62, ECSIT, EMSY, AIRIM, COXFA4L2, THYN1, PRRC2B, MRPL28, VPS35, CDR2, TBL1X, BET1L, TRAF6, RBM27, GPT2, MSANTD2, KIAA1191, DEFA6, JRKL, LOC100506922,
C1orf52, MTBP, FAM76B, CIITA, WSCD1, JMY, SPATA24, ZNF529, CEP57, TMEM39B, TUT1, LOC100507033, ZNF500, PDHX, KHDC1

Set: MALME3M
